# Klumpke paralysis

Organism: Homo sapiens
Source: Enrichr library Rare Diseases GeneRIF ARCHS4 Predictions
Set type: genes associated with a disease
Resource: https://www.ncbi.nlm.nih.gov/gene/about-generif

Genes (200):
ABL1, ACTN1, ACTN4, ADAM9, ADCY6, ADGRA2, AKT1, AKT1S1, ANKRD52, ANXA5, APP, ARFGAP1, ARHGAP35, ARHGEF11, ARHGEF17, ATN1, ATRN, BCAR1, BCL2L2, BMP1, BOK, CALU, CAPNS1, CAVIN1, CCND1,
CD151, CD248, CD276, CD81, CDC42BPB, CDC42EP1, CENPB, CEP170B, CERCAM, CHPF, CHPF2, CKAP4, CLIC4, CLIP2, CLPTM1, CNOT12, COL12A1, COL16A1, COL1A1, COL5A1, COL6A1, COL6A2, COL6A3, COPG1, CREB3L1,
CRTAP, CSRP1, CTIF, CTNNA1, CUEDC1, CYB5R3, CYFIP1, CYTH3, DAB2IP, DAG1, DAPK3, DDR2, DKK3, DVL3, EFEMP2, EHD2, EMILIN1, ERF, ERGIC1, EVC, EXT1, FAM20C, FKBP10, FKBP9, FN1,
FSTL1, GANAB, GAS6, GIPC1, GNA11, GNB1, GPC1, GPR107, GRINA, HDLBP, HTRA1, IGFBP4, INF2, INPPL1, ITGB1, ITGB5, KIF1C, KIRREL1, LAMB1, LAMB2, LAMC1, LAMP1, LASP1, LGALS1, LMNA,
LOXL1, LOXL2, LPAR1, LRP1, LSS, LTBP2, LZTS2, MAP4, MGAT4B, MINK1, MMP14, MMP2, MRC2, MTSS2, MXRA8, MYO1C, MYOF, NACC1, NACC2, NAGLU, NBL1, NCOR2, NDST1, NFE2L1, NIBAN2,
NID1, NOMO1, NOMO2, NUCB1, OSMR, P4HB, PARVA, PCDHGB5, PCOLCE, PDGFRB, PHLDA3, PHLDB1, PIP5K1C, PKM, PLCB3, PLEKHM2, PLOD1, PLOD3, PLXNA1, PLXNB2, PLXNB3, POFUT2, PPARD, PTK7, PTPA,
PTPN23, PXDC1, PXDN, RAB11FIP5, RCN3, RHBDF1, RHOC, RPS6KA2, RRAS, RRBP1, SASH1, SCAF1, SCARF2, SDF4, SEC61A1, SELENON, SERPINH1, SH3BP4, SH3PXD2A, SH3PXD2B, SHC1, SLC12A4, SLC39A13, SLC39A7, SLC4A2,
SMTN, SNX33, SORBS3, SPARC, SPSB1, SURF4, SYDE1, TAOK2, TBC1D16, TBC1D9B, TIMP2, TMEM184B, TMEM63B, TNS3, TPM4, TRAM2, TSPAN4, TSPAN9, TTYH3, UBE2Z, VASN, VAT1, ZC3H7B, ZCCHC24, ZDHHC5
